# lipoate metabolic process

Organism: Rattus norvegicus
Source: Gene Ontology annotations
Aspect: biological process
Evidence codes: IDA direct assay

The chemical reactions and pathways involving lipoate, 1,2-dithiolane-3-pentanoate, the anion derived from lipoic acid.

Genes annotated directly (1):
- Dld (dihydrolipoamide dehydrogenase): involved in, IDA PMID:8981046

Further genes annotated to more specific terms (1):
- Lias (lipoic acid synthetase)

Identifier: GO:0009106
Synonyms: lipoate metabolism; lipoic acid metabolic process; lipoic acid metabolism
Parent terms: is a fatty acid metabolic process; is a sulfur compound metabolic process
Child terms with annotated genes: lipoate biosynthetic process (1)
